Disease: Vissers-Bodmer syndrome
Species: Drosophila melanogaster
Database: Alliance of Genome Resources disease annotations
Description: A syndrome that is characterized by global developmental delay with variably impaired intellectual development, speech delay, motor delay, and behavioral abnormalities apparent from infancy and that has material basis in heterozygous mutation in the CNOT1 gene on chromosome 16q21.
Identifier: DOID:0081397
Synonyms: VIBOS
Parent terms: is a autosomal dominant disease; is a intellectual disability; is a syndrome; is a speech disorder
Evidence codes: IEA electronic annotation

Associated genes (1):
- Not1 (Not1): implicated, CEA (P{GD4070}unspecified) PMID:32553196; CEA (P{KK100090}unspecified) PMID:32553196 | implicated via orthology, IEA based on CNOT1 (Hsa)
